Organism: Homo sapiens
Source: Harmonizome dataset GO Biological Process Annotations 2015
Set type: biological process

Genes (43):
ACER2 ACVRL1 ADAM15 ANGPT2 AP1AR APOD ARHGAP6 BCAS3 BCL6 CASK CDKN2A COL1A1 DLC1 DMTN FZD4 FZD7 GCNT2 HOXA7 ITGB1BP1 KANK1 LGALS1 MELTF MMP14 MUC22 MYOC
NF1 NF2 NOTCH1 PIK3R1 PLET1 PLG PTEN PTPRO RASA1 RCC2 SEMA3E SERPINE1 SPOCK1 SRC TACSTD2 TBCD THBS1 WNT1

Gene list: negative regulation of cell-substrate adhesion
Any process that decreases the frequency, rate or extent of cell-substrate adhesion. Cell-substrate adhesion is the attachment of a cell to the underlying substrate via adhesion molecules. (Gene Ontology, GO_0010812)
Link: http://amigo.geneontology.org/amigo/term/GO:0010812
